Organism: Homo sapiens
Source: ChEA3 tissue library, liver
Content: genes co-expressed with the factor in samples of this tissue

Co-expressed genes (300):
ZNF225, ZNF433, SHPRH, ZNF782, UBR3, GGNBP1, CHD9, KRIT1, RICTOR, XRN1, MED13, LTN1, MKLN1, ZNF254, POLK, KRABD5, TRPM7, RP11-484L7.2, ATAD2B, CLN5, SMC5, THAP6, DMXL1, ANKAR, RPS6KB1,
UFL1, RALGAPA1, ZNF235, KPNA1, PDS5B, TENT2, SENP6, RP11-72B4.2, CCNT2, SREK1, DDHD1, SNX13, TOPORS, YTHDC2, PUS7L, CCDC144A, SCAF11, TTC21B, TIGD1, ZNF37BP, VCPIP1, LCLAT1, ERCC6L2, ZNF573, ZNF708,
TOGARAM1, USP45, BRWD1, PCM1, PHF3, ZNF280D, HTR2B, RAPGEF6, DNAJB14, RP11-325L12.5, AKAP9, ZNF507, FOXN2, ZNF471, GIN1, MON2, PTAR1, RP11-749H20.3, UBE4A, UBE3A, TAS2R30, CCDC144BP, TAS2R18P, PPP4R3B, RELCH,
MCM9, EPPIN, CLASP2, SRBD1, LYST, AFG1L, ERI2, TAS2R15P, OMG, MTCO3P11, CHD1, POU5F2, TRMT13, ZZZ3, RP11-453N18.1, VPS13A, ZRANB2, KIAA1143, PGGT1B, LMBRD2, INO80D, RP5-966M1.7, TMEM106B, TBCK, BAZ2B,
ZNF484, PGBD2, PBRM1, SP3, REDIC1, BLTP1, ATM, ZNF141, TEX35, EPM2AIP1, ZNF644, CMTR2, ZNF12, ATG4C, TRIM33, HYCC2, TECRL, NCOA2, UBR2, POFUT3, RP11-476C8.2, DELEC1, IFNNP, RSPRY1, INTU,
RC3H1, AP002962.1, MARCHF7, AP004289.2, USF3, TPP2, ALS2, ADAM32, ZNF233, GADL1, CLDN20, EPC1, ZNF493, EPS15, CCDC125, SPATA6L, STX17, ALG11, ZNF429, CCDC66, RP11-536C10.3, RABEP1, N4BP2L2, CAPS2, NHLRC2,
ZNF41, ARHGEF12, TBC1D32, EVI5, CTD-2553L13.7, MAP3K2, AL023806.1, ZDHHC21, FNIP1, RP1-76C18.1, CHRM5, MTERF1, SNRPGP4, CTD-2554C21.2, UBN2, RP3-468K18.6, NPAP1, RP4-744I24.4, RP11-189G24.2, ZNF148, ETNK1, TRAPPC11, APC, MORC3, DCAF17,
ZNF790, RP11-526A4.1, HMGA1P2, ZNF44, LL0XNC01-39B3.1, USP37, SMARCAD1, LHFPL5, DIS3, DHX36, MFSD8, BIRC6, CUL5, VPS13B, NDUFS1, RP11-329J18.4, ZNF37A, CEP120, KDM4C, ABHD18, FHIP2A, DNAJC24, APOL4, SRFBP1, SLC10A5,
TMEM184C, ICE2, IRAK1BP1, ATG2B, DHX29, SETD2, NSUN3, GCFC2, STAM2, ATXN7, SETX, ZNF658, ASB14, DYNAP, NFX1, PUS10, PRORP, DDI2, LATS1, TRAJ11, MED23, ZNF326, USP47, EPC2, CDC40,
ZNF678, ZNF510, AC024560.3, TEX56P, RP11-288K12.1, PIKFYVE, MTATP6P24, EFCAB3, RP11-267N12.2, PPIP5K2, STRN, KCNS2, LINS1, ERVFRD-1, MTAP, SCRN3, IQCF3, CYP46A1, SPDYE5, CCDC169, DOP1A, REV3L, RP11-49K24.5, ZNF799, KBTBD7,
HMGB1P14, KLHL8, RP11-455G16.1, SECISBP2L, TAS2R20, FER, ZSCAN30, ZNF519, GPR52, ZNF654, USP25, HBS1L, BTAF1, CHUK, AP5M1, AFF1, ZNF780B, GABPA, AGGF1, INTS2, NAA25, RB1CC1, KIAA0825, WDR7, INTS6,
HTRA4, LARP4, TBCEL, RPL26P35, BLTP3B, KANSL1L, CENPC, CHMP1B2P, RAD50, RPL7L1P10, GS1-124K5.2, RP4-682C21.2, RGPD8, PKN2, RP11-203I2.2, NPAT, TMEM161B, ZNF615, IGFL4, RP11-9J18.1, ATF2, MPHOSPH9, FBXW7, BDP1, ZNF451

Transcription factor: ZNF441 (zinc finger protein 441)
